HETEROPEUCENIN, METHYL ETHER
Homo sapiens, Probes & Drugs

Targets (4):
- USP2 (ubiquitin specific peptidase 2): biochemical pActivity 4.9
- CYP3A4 (cytochrome P450 family 3 subfamily A member 4): biochemical pActivity 4.4
- FFP: biochemical pActivity 4.7
- KDM4E (lysine demethylase 4E): biochemical pActivity 4.45
